Organism: Mus musculus
Source: miEAA, GO Annotations indirect mature

microRNAs (1):
- mmu-miR-149-5p

microRNA set: regulation of telomere maintenance via telomere lengthening (GO:1904356)
